Organism: Homo sapiens
Source: Enrichr library CellMarker Augmented 2021
Set type: marker genes of a cell type
Resource: http://biocc.hrbmu.edu.cn/CellMarker/

Genes (99):
- PERP (p53 apoptosis effector related to PMP22)
- MISP (mitotic spindle positioning)
- LRIG3 (leucine rich repeats and immunoglobulin like domains 3)
- KRT18 (keratin 18)
- CHMP4C (charged multivesicular body protein 4C)
- PTPN21 (protein tyrosine phosphatase non-receptor type 21)
- DAG1 (dystroglycan 1)
- MAL2 (mal, T cell differentiation protein 2)
- PTPRF (protein tyrosine phosphatase receptor type F)
- WWC1 (WW and C2 domain containing 1)
- DSP (desmoplakin)
- TSKU (tsukushi, small leucine rich proteoglycan)
- TMEM54 (transmembrane protein 54)
- AP1M2 (adaptor related protein complex 1 subunit mu 2)
- CLDN4 (claudin 4)
- RAB17 (RAB17, member RAS oncogene family)
- EPS8L2 (EPS8 signaling adaptor L2)
- ERRFI1 (ERBB receptor feedback inhibitor 1)
- EPHA2 (EPH receptor A2)
- ADGRG6 (adhesion G protein-coupled receptor G6)
- LAMA5 (laminin subunit alpha 5)
- GPX8 (glutathione peroxidase 8 (putative))
- PPIC (peptidylprolyl isomerase C)
- RHBDF1 (rhomboid 5 homolog 1)
- PACSIN3 (protein kinase C and casein kinase substrate in neurons 3)
- EPCAM (epithelial cell adhesion molecule)
- KRT8 (keratin 8)
- TEAD4 (TEA domain transcription factor 4)
- ERBB2 (erb-b2 receptor tyrosine kinase 2)
- AMOTL2 (angiomotin like 2)
- S100A16 (S100 calcium binding protein A16)
- GOLT1A (golgi transport 1A)
- TEAD1 (TEA domain transcription factor 1)
- BCAM (basal cell adhesion molecule (Lutheran blood group))
- KIAA1217 (KIAA1217)
- EPB41L4B (erythrocyte membrane protein band 4.1 like 4B)
- FOXA1 (forkhead box A1)
- TJP1 (tight junction protein 1)
- NHSL3 (NHS like 3)
- ARHGEF16 (Rho guanine nucleotide exchange factor 16)
- AJUBA (ajuba LIM protein)
- BAIAP2L1 (BAR/IMD domain containing adaptor protein 2 like 1)
- EPHB4 (EPH receptor B4)
- CTTN (cortactin)
- KRT19 (keratin 19)
- RHPN2 (rhophilin Rho GTPase binding protein 2)
- GPR39 (G protein-coupled receptor 39)
- PKP2 (plakophilin 2)
- CGN (cingulin)
- PKP3 (plakophilin 3)
- MYO5B (myosin VB)
- CLDN7 (claudin 7)
- SEMA3F (semaphorin 3F)
- MLPH (melanophilin)
- ESRP2 (epithelial splicing regulatory protein 2)
- GRB7 (growth factor receptor bound protein 7)
- TEAD3 (TEA domain transcription factor 3)
- EMP2 (epithelial membrane protein 2)
- ID1 (inhibitor of DNA binding 1)
- MMP15 (matrix metallopeptidase 15)
- SH2D4A (SH2 domain containing 4A)
- TOM1L1 (target of myb1 like 1 membrane trafficking protein)
- AR (androgen receptor)
- EFNA1 (ephrin A1)
- SH3D19 (SH3 domain containing 19)
- YAP1 (Yes1 associated transcriptional regulator)
- DSG2 (desmoglein 2)
- BCAR1 (BCAR1 scaffold protein, Cas family member)
- KIF12 (kinesin family member 12)
- RHOD (ras homolog family member D)
- LPIN3 (lipin 3)
- ADCY6 (adenylate cyclase 6)
- RIPK4 (receptor interacting serine/threonine kinase 4)
- LRRC8E (leucine rich repeat containing 8 VRAC subunit E)
- SLC44A3 (solute carrier family 44 member 3)
- NCKAP1 (NCK associated protein 1)
- ASS1 (argininosuccinate synthase 1)
- PRR15 (proline rich 15)
- PAWR (pro-apoptotic WT1 regulator)
- CCND1 (cyclin D1)
- SDC1 (syndecan 1)
- OVOL2 (ovo like zinc finger 2)
- TSPAN6 (tetraspanin 6)
- TSPAN1 (tetraspanin 1)
- C11orf52 (chromosome 11 open reading frame 52)
- NR2F2 (nuclear receptor subfamily 2 group F member 2)
- ERBB3 (erb-b2 receptor tyrosine kinase 3)
- SHROOM3 (shroom family member 3)
- GNG12 (G protein subunit gamma 12)
- THSD4 (thrombospondin type 1 domain containing 4)
- EGFR (epidermal growth factor receptor)
- CLDN3 (claudin 3)
- PARVA (parvin alpha)
- ESRP1 (epithelial splicing regulatory protein 1)
- SH3BP4 (SH3 domain binding protein 4)
- ELF3 (E74 like ETS transcription factor 3)
- MYO1B (myosin IB)
- CARD10 (caspase recruitment domain family member 10)
- GATA6 (GATA binding protein 6)

Gene list: Luminal cell:Prostate
